# glomerular mesangial cell development (GO:0072144)

Organism: Mus musculus
Source: miEAA, GO Annotations indirect mature

microRNAs (10):
mmu-miR-139-5p mmu-miR-146a-3p mmu-miR-146a-5p mmu-miR-146b-5p mmu-miR-3065-5p mmu-miR-3071-5p mmu-miR-34a-3p mmu-miR-34a-5p mmu-miR-34c-5p mmu-miR-380-3p
